Organism: Canis lupus familiaris
Source: Gene Ontology annotations
Aspect: cellular component
Evidence codes: IBA biological aspect of ancestor; IEA electronic annotation

Genes annotated directly (5):
- PHKA1: part of, IBA; IEA
- PHKA2: part of, IEA
- PHKB: part of, IEA
- PHKG1: part of, IEA
- PHKG2: part of, IEA; IBA

GO term: phosphorylase kinase complex
An enzyme complex that catalyzes the phosphorylation of phosphorylase b to form phosphorylase a.
Identifier: GO:0005964
Parent terms: is a serine/threonine protein kinase complex; part of cytoplasm
